Organism: Rattus norvegicus
Source: Gene Ontology annotations
Aspect: biological process
Evidence codes: IBA biological aspect of ancestor; IEA electronic annotation; IMP mutant phenotype; ISO sequence orthology; ISS sequence or structural similarity

Genes annotated directly (6):
- Gdi1 (GDP dissociation inhibitor 1): involved in, ISS
- Rab3gap1 (RAB3 GTPase activating protein catalytic subunit 1): involved in, ISO
- Rab4a (RAB4A, member RAS oncogene family): involved in, IMP PMID:9169411; IEA
- Cd2ap (CD2-associated protein): acts upstream of or within, ISO
- Micall2 (MICAL-like 2): involved in, ISO
- Exph5 (exophilin 5): involved in, IBA; IEA; ISO

Genes annotated directly: involved in, IEA (11):
- Rab33b (RAB33B, member RAS oncogene family)
- Rab4b (RAB4B, member RAS oncogene family)
- Rab39a (RAB39A, member RAS oncogene family)
- Rab33a (RAB33A, member RAS oncogene family)
- Rab35 (RAB35, member RAS oncogene family)
- Rab30 (RAB30, member RAS oncogene family)
- Rab9a (RAB9A, member RAS oncogene family)
- Rab15 (RAB15, member RAS oncogene family)
- Rab12 (RAB12, member RAS oncogene family)
- Rab21 (RAB21, member RAS oncogene family)
- Rab9b (RAB9B, member RAS oncogene family)

GO term: Rab protein signal transduction
An intracellular signaling cassette in which a small monomeric GTPase of the Rab subfamily relays a signal.
Identifier: GO:0032482
Parent terms: is a small GTPase-mediated signal transduction
